Organism: Drosophila melanogaster
Source: FlyEnrichr library GO Molecular Function 2018
Set type: genes annotated to a Gene Ontology molecular function

Genes (22):
- GluRIIE (Glutamate receptor IIE)
- Ir25a (Ionotropic receptor 25a)
- Ir75d (Ionotropic receptor 75d)
- Ir84a (Ionotropic receptor 84a)
- GluRIIB (Glutamate receptor IIB)
- GluRIB (Glutamate receptor IB)
- Ir76b (Ionotropic receptor 76b)
- GluRIID (Glutamate receptor IID)
- clumsy (clumsy)
- Ir64a (Ionotropic receptor 64a)
- GluRIIC (Glutamate receptor IIC)
- Ir75c (Ionotropic receptor 75c)
- Ekar (Eye-enriched kainate receptor)
- Grik (grik)
- Nmdar2 (NMDA receptor 2)
- GluRIIA (Glutamate receptor IIA)
- CG11155 (uncharacterized protein)
- GluRIA (Glutamate receptor IA)
- Ir75a (Ionotropic receptor 75a)
- Ir8a (Ionotropic receptor 8a)
- Ir31a (Ionotropic receptor 31a)
- Nmdar1 (NMDA receptor 1)

Gene set: ionotropic glutamate receptor activity (GO:0004970)
